# essential thrombocythemia

Organism: Xenopus laevis
Source: Alliance of Genome Resources disease annotations
Evidence codes: IEA electronic annotation

A myeloproliferative neoplasm that is characterized by sustained thrombocytosis in the blood, increased numbers of large, mature megakaryocytes in the bone marrow, and episodes of thrombosis and/or hemorrhage and that results in the overproduction of platelets.

Associated genes (15):
- thpo.S (thrombopoietin S homeolog): marker via orthology, IEA based on THPO (Hsa)
- vcam1.L (vascular cell adhesion molecule 1 L homeolog): marker via orthology, IEA based on VCAM1 (Hsa)
- cd40lg.S (CD40 ligand (TNF superfamily, member 5, hyper-IgM syndrome) S homeolog): marker via orthology, IEA based on CD40LG (Hsa)
- sh2b3.L (SH2B adaptor protein 3 L homeolog): implicated via orthology, IEA based on SH2B3 (Hsa)
- cd40lg.L (CD40 ligand (TNF superfamily, member 5, hyper-IgM syndrome) L homeolog): marker via orthology, IEA based on CD40LG (Hsa)
- vwf.L (von Willebrand factor L homeolog): implicated via orthology, IEA based on VWF (Hsa)
- calr.S (calreticulin homeolog S): implicated via orthology, IEA based on CALR (Hsa)
- vcam1.S (vascular cell adhesion molecule 1 S homeolog): marker via orthology, IEA based on VCAM1 (Hsa)
- sh2b3.S (SH2B adaptor protein 3 S homeolog): implicated via orthology, IEA based on SH2B3 (Hsa)
- calr.L (calreticulin homeolog L): implicated via orthology, IEA based on CALR (Hsa)
- cd36.L (CD36 molecule (CD36 blood group) L homeolog): marker via orthology, IEA based on CD36 (Hsa)
- jak2.S (Janus kinase 2 (a protein tyrosine kinase) S homeolog): implicated via orthology, IEA based on JAK2 (Hsa)
- jak2.L (Janus kinase 2 (a protein tyrosine kinase) L homeolog): implicated via orthology, IEA based on JAK2 (Hsa)
- cd36.S (CD36 molecule (CD36 blood group) S homeolog): marker via orthology, IEA based on CD36 (Hsa)
- thpo.L (thrombopoietin L homeolog): marker via orthology, IEA based on THPO (Hsa)

Identifier: DOID:2224
Synonyms: autosomal dominant thrombocytoses; autosomal dominant thrombocytosis; essential thrombocythaemia; Essential Thrombocythemias; familial thrombocytosis; Hemorrhagic Thrombocythemia
Parent terms: is a myeloproliferative neoplasm; is a thrombocytosis
